Organism: Caenorhabditis elegans
Source: Alliance of Genome Resources curated wild-type expression

Genes expressed here (3):
- egl-18 (Putative transcription factor egl-18): (Nematoda Life Stage, in situ reporter) PMID:11532911
- elt-6 (Transcription factor elt-6): (Nematoda Life Stage, in situ reporter) PMID:11532911
- ten-1 (EGF-like domain-containing protein;Teneurin-1;Tox-GHH domain-containing protein): (Nematoda Life Stage, in situ reporter) PMID:15936327

Structure: ABplpappaa
embryonic cell
Identifier: WBbt:0006551
Parent terms: is a embryonic cell
